Organism: Caenorhabditis elegans
Source: WormBase anatomy annotations

Genes expressed here (1):
- egl-20 (Protein Wnt): WBPaper00055028

Structure: P11/12L
Postembryonic blast cells for ventral cord motorneurons, ventral hypodermis, vulva, male preanal ganglion; ventral hypodermis in L1.
Identifier: WBbt:0008606
Parent terms: is a ventral cord blast cell
